Systemic Lupus Erythematosus 18
Rattus norvegicus, Rat Genome Database disease ontology annotations

An autosomal recessive autoimmune disease characterized by renal and hematologic involvement. Caused by heterozygous mutation in the PLD4 gene on chromosome 14q32.

Identifier: DOID:9009395
Synonyms: SLEB18
Parent terms: is a systemic lupus erythematosus
Evidence codes: ISO sequence orthology

Genes annotated directly (1):
- Pld4 (phospholipase D family, member 4): ISO from ClinVar; ISO from OMIM
